Organism: Mus musculus
Source: Enrichr library Allen Brain Atlas
Set type: genes expressed above or below the brain average in a brain structure
Resource: http://www.brain-map.org/

Up-regulated or higher (601):
Nfia, Cd53, Pde6a, Sorbs1, Cog4, Pfn1, Aldh1l2, Sybu, Sri, Trim50, Hfm1, Slc36a2, Fabp1, Tmcc1, Adora2a, Gng10, Vps13c, Ntf3, Zhx1, Gtf2a2, Lingo2, Ankrd49, Pik3c2a, Lenep, Fat4,
Pde4dip, Rps7, Tnfrsf17, Tmem125, D2hgdh, Pold1, Ehd1, Ip6k2, Ipo13, Suz12, Syt17, C6ORF211, Psapl1, Drc11, Tdo2, Mgat1, Lrp1b, Gnmt, Padi4, Sdk1, Bpifa1, Mmd2, Crispld1, Itch, Vwa3b,
Slc39a2, Vps13b, Wdpcp, Zdhhc4, Trps1, Cox15, Rgs18, Cacna1h, Igf2, CYP2F1, Klhl5, Sgsm2, Clvs2, Rassf7, Ddit4l, Papolb, Iapp, Rps13, Psme3, Ippk, Kif18a, Lrrtm4, Aif1l, Wdr12, Ccdc77,
Crip1, Fam114a2, Med13, Gmppa, Sh3yl1, Adh7, Haus4, FLJ22184, Lin7c, Lmo1, Sema5a, Mindy3, Ezr, C1ql2, Tmed9, Dhrs7c, Rwdd2b, Dscaml1, Cln3, Cabyr, Ddx55, Nipsnap3a, Snip1, Pde10a, Duoxa1,
Kcng3, Cdk20, Cpsf6, Wbp4, Btbd3, Avp, Dcaf1, Ube3d, Nsa2, Shkbp1, Gfra3, Gnaq, Pygo1, Maz, Smarcd2, Pwp1, Htr3b, Ikzf1, Mpdz, Chad, Tnfrsf25, Cnih3, Eppin, Qpct, Hdac1,
Gpx7, Pebp4, Klf13, Tmem65, Ptpra, Lhx6, Pah, Prelid3b, Rhebl1, Cst7, Boll, Rmi1, Clock, Tnni1, Pkia, Nprl3, Cyth1, Ccrl2, Glis3, Enox2, Gpr161, Spryd4, Rab8b, Tomm34, Ccdc106,
Fyn, Mrtfa, Slco4c1, Ppfia2, Tap2, Colgalt1, Anxa11, Setd5, Rbm15, Ngfr, Rgs9, Tmem38b, Fbxl4, Tmem213, Rnf114, Guca2a, Camkk1, Arpc5, Kcna5, Syde2, Postn, Eaf2, Rpap2, Ddb2, Foxk1,
Rere, Tmem239, Il2rg, Galnt17, Nop58, Gse1, Pip5k1b, Ube2g2, Pirt, Or8i2, Sstr1, Megf11, Epha7, Prox1, Scara5, Gsta3, Ube2l6, Cdk4, Stox2, Pabpc1, Fam20a, Ube2t, Kctd6, Cbx5, Exosc3,
Efhc1, Cxcl13, Col9a1, St7, Sipa1l2, Nek5, Arhgap39, Ocm, Rchy1, Slc44a4, Cplx4, Fbxo8, Ankmy1, Dennd10, Tcf21, Fyco1, Mtmr12, Kctd12, Rnf19a, Smoc2, Tkfc, Zfp90, Stxbp6, Carmil1, Mageb16,
Kctd4, C10ORF10, Mettl21a, Hnmt, Mapk3, Chek1, Rps15a, Lman2l, Srsf10, Nhsl1, Btn1a1, Klhl10, Dlx4, Zmym4, Kcnb2, Stmn3, Smpd2, Pik3ip1, Zhx2, Shisa6, Edem2, Pou2af1, Pcgf6, Kcnj6, Rnaseh2c,
Eya2, Zeb2, Pik3cb, Stab1, Nr2f2, Recql5, Erlin2, Safb2, Cldn8, Nudcd2, Dcbld1, Nsd3, Ric8b, C2, Srek1, Cgn, Kbtbd7, Exoc6, Slpi, Ak5, Fcgr2b, Pglyrp1, Pnmt, Med12l, Plekha2,
Ralgapa2, Mn1, Ttc29, Il13ra1, Psmc3, Tnik, Spink8, Mfap3, C19ORF47, Cxcl12, Gpd2, Ctnnal1, Ebf4, Appbp2, Slc44a5, Atg4a, Rfx3, Mri1, Dlx6, Il1rap, Spns2, Nfkbiz, Mbd5, Rfc3, Sgcd,
Prr15l, Lats2, SLC22A24, Ufsp1, Susd5, Drd3, Hspb8, Smc5, Epx, Shprh, Arhgef25, Cd163, Sh3bp5, Sh3gl1, Scp2, Igbp1, Cblb, Tasp1, Arl6, Slc25a32, Net1, Col9a2, Slc1a7, Nuf2, Dcxr,
Tgfb2, Gtf3c5, Map3k4, Hoxc11, Lhfpl2, Arsb, Usp47, Lrrc25, Cbfb, Magt1, Cisd2, Mtmr1, Epn2, Cys1, Drd1, Elk1, Stx6, Wipi2, Crlf1, Cav1, Insyn2a, Dcc, Tsc2, Trpc6, Psma1,
Cttn, Wdr26, Lap3, Rps17, Csn3, Mas1, Mta2, Mcm6, Nat1, Pabpc4, Twsg1, Oxt, Trpm3, Islr2, Ehd3, Slc28a3, Flt3l, Vwa1, Pdia2, Gtf2h5, Mia2, Tnr, Ifit1bl2, Rpl22, Cdc23,
B4galt4, Amhr2, C21ORF91, Dcaf17, Smarca5, Bpifb1, G3bp1, Sntg1, Tacr3, Abi1, Nup188, Zg16, Rps10, Ca12, Crabp2, Cdk12, Zkscan1, Skic8, Rnf4, Ptf1a, Morc3, Pitpnm2, Uhrf2, Ubxn4, Stambpl1,
Idh1, Zbtb20, Tle1, Tada1, Cep192, Gpc4, Cga, Dnase1l3, Rasal2, Cwc15, St18, Setd2, Sfswap, Mb, Riok2, Txnrd3, Dsp, Emg1, Cpox, Dyrk1b, Stil, Nsun7, Zfpm2, Vwc2l, Fastkd5,
Gbx1, Stk11ip, Mfng, Slc25a30, Mib1, Tmed1, Slc1a5, Morn3, Lyst, ZNF189, Ralgps2, Slc6a15, Crtap, Dock10, Tgfb1i1, Aspn, Cmtm7, Ung, Ppp1r10, Fbxo41, Eapp, Nphp1, KIAA2022, Hebp1, Tacr1,
Ints9, Prdm5, Ap3b1, Auts2, Dars1, Zbtb16, Ptpn13, Sdcbp, Arx, Upf1, Pcdh20, Cdc73, Fbxo34, Tbc1d16, Pim2, Itga2, Rubcnl, Elp2, Ehf, Rasl10a, Trim21, Ncor2, Rlf, Actr3, Qrich1,
Slc15a2, Cdc42ep5, Ccbe1, Pa2g4, KIAA1244, Dab1, Nrg2, Nme3, Slc7a14, Hhipl1, Pafah2, Fgd6, Tnrc6c, Itgal, Spata16, Slc39a6, St6galnac3, Mcm4, Orai2, Lamb2, Htr4, Zcchc7, Arf6, Bik, Ggt1,
Lonrf3, Kptn, Rbpms, Snrnp40, Pip5k1a, Eif4e3, Mep1a, Cyp1b1, Ifi204, Cyp7b1, Zxdc, Add3, Nrp1, Cd274, Ezh1, Nanos1, Crtc1, Il1r1, Yipf1, Stat5b, Tmem186, Iqgap2, Cpsf7, Nr1i3, Nupr1,
Mypn, Cdh9, Xrn1, Slamf9, Fasl, Ccnb1, Pbld1, Smarcad1, Gabrr2, Ahcyl2, Spata9, Rpusd3, Cramp1, LOC81691, Riok1, Doc2b, Sall1, Cldnd2, Clstn2, Btnl9, Lrrc42, Eno4, Ntrk1, Dhx33, Sardh,
Bet1, Xpr1, Gpr62, Aff4, Mettl22, Tmem108, Elfn1, Btbd9, Gnai3, Ccdc85a, Zfp42, Sipa1l3, Lzic, Asphd2, Slc5a2, Lct, Trim26, Cnih2, Ncor1, Nmt1, Slc17a2, Slc4a7, Ppp1r1a, Hnrnpab, Cdk2,
Dot1l, Sbno2, Foxm1, Arid1b, Ppp1r13b, Siral2, Dennd2b, Rack1, Mettl14, Map3k2, Ern1, Cotl1, Snx20, Rfc1, Nr3c2, Thbs3, Lmbr1l, Grin2a, Mro, Rras2, Cdk15, Rnf151, Edn1, Tpst1, Fstl5,
Nadk

Down-regulated or lower (596):
Syt2, Pus7l, Zc3h12a, Efna5, C5ORF63, Folr1, Slc7a10, Fggy, Limch1, Pmm2, Tmem150c, Usp54, Kctd3, Orai2, Podxl2, Grm8, Ring1, Gpam, Dip2a, Acadm, Polr2a, Vegfb, Lrrc49, Gap43, Atg5,
Blvra, Usp49, Mrpl19, Bcap31, Pgc, Sox10, Nars1, Coro2a, Vit, Slc5a8, Ptprm, Kcnj3, Pbx3, Dand5, Cbx8, Adamts4, Pde3b, Plp1, Slc8a3, Cmtm5, Rcl1, Mxd1, Hspa4l, Septin4, Pkd2l2,
Sorcs1, Arhgef10l, Fkbp6, C11ORF95, Cldn9, Plcxd2, Mab21l1, Asb5, Tfam, Chrm2, Cryab, Klhl14, Reg3a, Selenon, Pcid2, Adamtsl3, Ift27, Gpm6a, Ssna1, Rnf222, Cdyl2, Tead4, Ftmt, Hoxc6, Cadm4,
Adamts3, Ift46, Dmac2, Gng11, Fhod3, Wdtc1, Rcan2, Gabra3, Caskin2, Prdm6, Acsl1, Gpx5, Resp18, Pcdh11x, Limk1, Katnb1, Mcf2, Carmil3, Xrra1, Scrt2, Mex3a, Minar1, Nrk, Epas1, C4ORF17,
Cdh18, C9ORF40, Ankrd24, Jund, Arl10, Zdhhc16, Prpf40b, Col27a1, Grin3a, Ndrg1, Grip2, Zswim7, Hdac7, Gpr6, Glra1, Dusp10, Psme3ip1, CYP2C18, Scml4, Yars2, Itch, Brdt, Igf2r, Lhx5, Mobp,
Gga3, Onecut1, Nudt14, Scn4b, Dap3, Tbc1d4, Yif1a, Slc35e3, Il36a, Tgif2lx1, Mthfsd, Cd99l2, Jrkl, Kazn, Ube2c, Hjurp, Gtf2ird1, Snx30, Hip1r, L1cam, Abhd8, Vipr2, Rab33b, Clcn5, Unc5b,
Ubr4, Lrig1, Cables1, Kcnh7, Dydc2, Arhgap33, Fa2h, Tppp3, ZNF595, Atp5mf, Rims2, Snapc3, Ubxn11, Syce1, Cyld, Mfsd12, Nat8b-ps, Fam81b, Cxcr4, Cdh7, Zfp846, Scarb1, Plxnb3, Snn, Nynrin,
Mavs, Oasl2, Cdc7, Akr7a5, Plk5, Trpm2, Grp, Stxbp1, Gkap1, Ccdc90b, Fam107a, Septin7, Rims4, CMTM2, Etfrf1, Pigo, Dlk1, ZNF519, Nova1, Cdk5, Wwox, Gabrg1, Arhgef10, KIAA0930, Tsc22d4,
Psme3, Gpx3, Insig1, Vax2, Adamtsl2, Rabgap1, Ankfn1, Arhgap36, Ttc39a, Pcgf3, Snrnp35, Kank4, Clec11a, Slc6a9, Lrrc8a, Adamts2, Ptchd3, Wdr33, Cd63, Abl1, Elovl1, Chm, Grb7, Rabif, Txndc2,
Rhoj, Slc22a15, Rnd1, Anxa11, Galr1, C2ORF72, Elmo1, Adgrg4, Lrrc36, C12ORF65, Vwa5b2, Rpp40, Fam20c, Fgf13, Pvalb, Hcn2, Rhbdf1, Gabrq, Utrn, Slc30a9, Hao2, Oprl1, Sdr39u1, Tmem41b, Wdr77,
Phf20, Rnd2, Ralb, Laptm4a, Mthfd2l, Tmem163, Osbpl9, Pip5kl1, Cnst, Marchf3, Arl2, Tacr3, Anxa5, Acmsd, Whrn, Dgat1, Kl, Stk25, Sema6a, Psd4, Eml1, Lingo1, Dct, Hlx, Abat,
Mest, Mbp, Zcchc12, Qdpr, Sv2c, Hoxd8, Dus4l, Rassf2, Zbtb6, Zcchc17, Scamp3, Pacc1, Fgf12, Ddt, Arhgdig, Nap1l2, Trim8, Itga10, Lypd6b, Gjc3, Stmn2, Hp, Tmem94, Irx3, Col24a1,
Sh2d1b1, Sdcbp, Ido1, Ankrd34b, Ube3c, Spp1, Zbtb4, Mapk6, Hexd, Jkamp, Ntrk3, Clock, Bcl2, Fbxo3, Ltn1, SLCO6A1, Slc32a1, F2r, Ube4b, Heatr5a, Eif5a2, Zcchc3, Hsf4, Plcd4, Mastl,
Kif5a, Plcb4, Hhatl, Tmt1a, Pcdhga2, Slco1c1, Fzd2, Hoxa3, Tfpi, B3gat2, mt-Nd3, Ints11, Cdhr3, Alms1, Uqcr11, Sox5, Adss1, Dhrs13, Aifm3, Sall3, Hdx, Pacs2, Pla2g7, CXORF65, S100a10,
Kctd9, Kcnq2, Ache, Ctla4, Lig3, Apln, Nrn1, Sc5d, Pla2g6, Gatm, ZNF395, Greb1l, Fsd1, Purg, Bbs1, Otop2, Ercc6l, Vat1, Elavl1, Esrrg, Nup153, Myh14, Cxcl3, Adam11, Nbeal2,
Cntln, Pnma5, Rhog, Micall1, Slc16a9, Sgpp2, Ret, Slc6a11, Mocs3, Rdh14, Nme5, Ghdc, Kcng4, Upf2, Mapk15, Mag, Adgrv1, Fbxo2, Dnlz, Ccdc138, Slc22a4, Tmprss11e, Amy2b, Nherf2, Ankrd35,
Abcb9, Tyw2, Ss18, Itga2b, Nap1l5, Col5a3, Prr5l, Cldn11, Oit3, Washc4, Sema3f, KIAA1614, Fbxl17, Setx, Prdm5, Col11a1, Hmgb4, Erg, Npvf, Pak1ip1, Rab3d, Tmtc3, FAM127C, Atmin, Grb10,
Vat1l, Slbp, Igfbp5, Tpbg, Dmac2l, Fdps, Polk, Cacna2d2, Traf5, Tom1l2, Myc, Macroh2a2, Myo10, Sik3, Mrpl41, Dennd2c, Ccdc116, Prr18, Coro6, Tas2r142-ps5, C4ORF33, Npc1, Ccnj, Slc20a1, Ccr6,
Tbc1d1, Amn, Dpp10, Omg, C17ORF98, Tmem25, Ccdc97, Glud1, Xkr8, Kcnj10, Pid1, Glrb, Klrb1, Mog, Camsap3, Cit, Abca2, Ntm, Nmrk2, Usp42, Mars2, Ltbp3, Igsf21, Samd4, Map2k2,
Rc3h1, Col16a1, Pcnx3, Slc12a4, Kifap3, Kcnt1, Cog5, Sema4g, Chchd10, Rec8, Nrsn2, Ankrd2, Rasgrp2, Thy1, Ethe1, SERPINB1, Hs6st2, Catsper2, Rtf1, Klhl34, Slc12a3, Gpr153, Entpd3, Enpp6, Lgr5,
Hecw1, Kcnj13, Eml2, Itgb4, Myo9b, Glb1l, Cdc25b, Ifngr1, Pias3, Mtch2, Nsmaf, Trim3, Prune2, Paip2b, Lpin1, Serpina11, Aanat, Tpra1, Slc46a2, Plekhh1, Exph5, Rgs17, Ostn, Med24, Th,
Sdf2, Ank1, Setdb1, CYP2C9, Lrrc27, Astn2, Hexim2, Tc2n, Vps13b, Plk4, Zfp652, Abhd4, Cdc42ep3, Tmem63a, Lcp2, Nup133, LOC102723899, Nt5dc3, Cbln3, Slc11a1, FAM127A, A4galt, Atp6v1g2, Isl1, Ncapg,
Ssbp3, Nap1l3, Thap4, Pik3c2b, Abcc12, Ncoa7, Peg10, Hus1b, Atp1b3, Trim66, Enpp2, Hes7, Krt6b, Serpinb12, Or52d1, Sesn3, Gls, Asl, Gria4, Plxdc1, Fam234a, Acly, Arhgef15, Ndufa6, Otp,
Lgmn, Rasa4, Slc4a2, Got1l1, Grm3, Zdhhc21, Sec24b, Exosc4, Crim1, Cdh23, Plk3, Zfp609, Slc38a1, Apc2, Tubb2b, Ccnl1, Elp4, S100b, Sgsm1, Pigz, Veph1

Gene set: superficial stratum of DG
